Set: Myalgia eosinophilia associated with tryptophan
Species: Homo sapiens
Database: Enrichr library Rare Diseases AutoRIF Gene Lists
Set type: genes associated with a disease
Resource: https://amp.pharm.mssm.edu/geneshot/

Genes (21):
- AHR (aryl hydrocarbon receptor)
- BAD (BCL2 associated agonist of cell death)
- BCR (BCR activator of RhoGEF and GTPase)
- C3 (complement C3)
- C9 (complement C9)
- COL1A1 (collagen type I alpha 1 chain)
- CORT (cortistatin)
- CRH (corticotropin releasing hormone)
- HLA-A (major histocompatibility complex, class I, A)
- HLA-B (major histocompatibility complex, class I, B)
- HLA-DQA1 (major histocompatibility complex, class II, DQ alpha 1)
- HLA-DRA (major histocompatibility complex, class II, DR alpha)
- HLA-DRB1 (major histocompatibility complex, class II, DR beta 1)
- ICAM1 (intercellular adhesion molecule 1)
- IL17C (interleukin 17C)
- IL6 (interleukin 6)
- ITCH (itchy E3 ubiquitin protein ligase)
- MARS1 (methionyl-tRNA synthetase 1)
- NODAL (nodal growth differentiation factor)
- SCX (scleraxis bHLH transcription factor)
- TNF (tumor necrosis factor)
